GO term: xylulose metabolic process
Species: Drosophila melanogaster
Database: Gene Ontology annotations
Description: The chemical reactions and pathways involving xylulose, the ketopentose threo-2-pentulose.
Identifier: GO:0005997
Synonyms: xylulose metabolism
Parent terms: is a pentose metabolic process
Aspect: biological process
Evidence codes: IBA biological aspect of ancestor; IEA electronic annotation; ISS sequence or structural similarity

Genes annotated directly (3):
- CG3534 (uncharacterized protein): involved in, ISS; IBA; IEA
- CG3544 (uncharacterized protein): involved in, IBA; IEA
- CG7322 (uncharacterized protein): involved in, IBA
